cytoplasmic microtubule organization (GO:0031122)
Caenorhabditis elegans, WormEnrichr library GO Biological Process 2018

Set type: genes annotated to a Gene Ontology biological process

Genes (25):
tac-1, tpxl-1, ptrn-1, cls-1, mei-1, noca-1, knl-1, dcn-1, klp-7, dhc-1, zyg-12, figl-1, vab-10, cls-2, evl-20, cls-3, vps-4, let-711, F54D1.6, R09E10.5, mec-7, atx-2, gip-1, grdn-1, spas-1
